Organism: Homo sapiens
Source: MSigDB 2026.2.Hs, GO biological process

Members (5):
PRKAR1B, ADCY8, PRKAR1A, PRKAR2A, PRKAR2B

Gene list: GOBP_ACTIVATION_OF_PROTEIN_KINASE_A_ACTIVITY
activation of protein kinase A activity
Exact source: GO:0034199
